GO term: cleavage furrow formation
Species: Drosophila melanogaster
Database: Gene Ontology annotations
Description: Generation of the cleavage furrow, a shallow groove in the cell surface near the old metaphase plate that marks the site of cytokinesis. This process includes the recruitment and localized activation of signals such as RhoA at the site of the future furrow to ensure that furrowing initiates at the correct site in the cell.
Identifier: GO:0036089
Parent terms: is a cytokinetic process; is a plasma membrane invagination; part of cytoskeleton-dependent cytokinesis
Aspect: biological process
Evidence codes: IBA biological aspect of ancestor; IGI genetic interaction; IMP mutant phenotype

Genes annotated directly (5):
- sau (sauron): involved in, IMP PMID:24786584
- spir (spire): involved in, IBA
- slam (slow as molasses): involved in, IGI with nullo PMID:24368071
- nullo (nullo): involved in, IGI with slam PMID:24368071
- Graf (GTPase regulator associated with FAK): involved in, IMP (happens during cellularization) PMID:33835025
